Set: adamts13
Species: Homo sapiens
Database: Harmonizome dataset GeneRIF Biological Term Annotations
Description: ADAM metallopeptidase with thrombospondin type 1 motif, 13. This gene encodes a member of a family of proteins containing several distinct regions, including a metalloproteinase domain, a disintegrin-like domain, and a thrombospondin type 1 (TS) motif. The enzyme encoded by this gene specifically cleaves von Willebrand Factor (vWF). Defects in this gene are associated with thrombotic thrombocytopenic purpura. Alternative splicing results in multiple transcript variants. [provided by RefSeq, Jul 2013] (NCBI Entrez Gene Database, 11093)
Set type: biological term
Association: gene-biological term associations from literature-supported statements describing functions of genes
Measurement: association by literature curation

Genes (18):
ADAMTS1 ADAMTS13 ADAMTS5 CFH F8 GP1BA GP6 HBA1 HLA-DRB1 IL1B MRC1 PLG PPIB SELP SERPINF2 THBS1 VWA2 VWF
